Transcription factor: Nf1 (neurofibromin 1)
Species: Mus musculus
Database: TFLink, small- and large-scale evidence

Targets (3):
Adam8, Mt1, Fam89b
